Organism: Homo sapiens
Source: Enrichr library HuBMAP ASCT plus B augmented w RNAseq Coexpression
Set type: marker genes of a cell type
Resource: https://hubmapconsortium.github.io/ccf-asct-reporter/

Genes (104):
ISLR, OLFML3, THBS2, SVEP1, MRGPRF, CLEC14A, FBN1, VCAM1, SYNPO2, FNDC1, RAMP2, ACTA2, ADAMTS5, SULF1, DKK3, SMOC2, C1QTNF5, SRPX, LMOD1, HSPB2-C11orf52, RARRES2, COL1A1, RGS5, RSPO3, SPARCL1,
CRYAB, ELN, MMP2, CDH11, TEK, COL1A2, PLPP3, COX7A1, PAMR1, DAAM2, MXRA5, LAMA4, DCN, EDNRA, PDZRN3, MEDAG, MFAP4, KDR, ECM2, THY1, HSPB7, PTH1R, PTGDS, FRZB, TNS2,
C1R, COL14A1, COL3A1, RASL12, COL4A1, FHL5, SGCD, ADAM33, PODN, ASPN, LAMA2, ADGRL4, HSPB2, PTN, C7, ANGPTL2, LUM, PPP1R3C, APLNR, TMEM100, EDNRB, TIMP3, SLIT3, RBP5, COL6A3,
ABCA8, PRRX1, FMOD, DPT, COL6A1, PDGFRB, FBXL7, DDR2, AQP1, CXCL12, SOD3, HSPB6, KCNJ8, C1S, COL4A2, LDB2, ADGRF5, POSTN, PDGFRA, BGN, COL16A1, IGFBP5, COL15A1, COL5A2, TMEM47,
PCDH18, HTRA1, PLSCR4, FIBIN

Gene list: Fibroblast Type 1 (id:242)
